GAD Gene-Disease Associations
Organism: Homo sapiens
Source: Harmonizome
Gene-disease associations curated from genetic association studies

APOE (alzheimer disease; alzheimer's disease; dementia; memory disorders; tooth loss; disease cluster belonging to disease group neurological (Genetic Association Database))
CD14, IL1B, IL1RN, IL6, TLR2, TLR4 (acute pancreatitis)
HLA-DRB1, MICA, TNF (autoimmune diseases; mixed connective tissue disease; disease cluster belonging to disease group immune (Genetic Association Database))
GNB3 (body weight; hypertension; insulin resistance; obesity; disease cluster belonging to disease group metabolic (Genetic Association Database))
GATA4 (cardiovascular abnormalities; heart diseases; disease cluster belonging to disease group cardiovascular (Genetic Association Database))
NPY (cardiovascular diseases; overweight; thinness; disease cluster belonging to disease group cardiovascular (Genetic Association Database))
FOXE1 (congenital abnormalities; hypothyroidism; thyroid dysgenesis; disease cluster belonging to disease group developmental (Genetic Association Database))
HLA-G (graft vs host disease; thalassemia; disease cluster belonging to disease group immune (Genetic Association Database))
ADRB2 (hypertriglyceridemia and the development of fatty liver; disease cluster belonging to disease group metabolic (Genetic Association Database))
NOD2 (crohn disease; uveitis; disease cluster belonging to disease group immune (Genetic Association Database))
HFE (carcinoma, hepatocellular; diabetes mellitus; heart failure; hemochromatosis; lcc - liver cell carcinoma; liver cirrhosis; disease cluster belonging to disease group cancer (Genetic Association Database))
CYP3A5 (lung cancer; breast cancer; liver cancer; oral cancer; thyroid cancer; cervical cancer; disease cluster belonging to disease group cancer (Genetic Association Database))
CEBPD (hypertension; metabolic diseases; disease cluster belonging to disease group cardiovascular (Genetic Association Database))
HLA-C, HLA-DQB1, HLA-DRB1, HLA-DRB5 (diabetes mellitus; hepatitis c; liver diseases; disease cluster belonging to disease group metabolic (Genetic Association Database))
APOA1 (cholesterol, hdl; cholesterol, vldl; disease cluster belonging to disease group metabolic (Genetic Association Database))
IL13, IL4R, MICA (arthritis, psoriatic;)
ACE, AGT, AGTR1, AGTR2 (kidney failure, chronic; vesico-ureteral reflux; disease cluster belonging to disease group renal (Genetic Association Database))
XRCC1 (carcinoma; cervical intraepithelial neoplasia; cervical neoplasm; papillomavirus infections; uterine cervical neoplasms; disease cluster belonging to disease group cancer (Genetic Association Database))
SLC24A5, SLC45A2, TYR (skin pigmentation; Coloration of the skin. (Experimental Factor Ontology, EFO_0003784))
CFTR (cystic fibrosis; exocrine pancreatic insufficiency; pancreatitis; disease cluster belonging to disease group other (Genetic Association Database))
HLA-A, HLA-B (drug eruptions; epidermal necrolysis, toxic; stevens-johnson syndrome; disease cluster belonging to disease group unknown (Genetic Association Database))
MTHFR (apoplexy; cerebral arterial diseases; stroke; disease cluster belonging to disease group cardiovascular (Genetic Association Database))
HLA-G (cytomegalovirus infections; gastrointestinal diseases; hepatitis; pneumonia; purpura, thrombocytopenic, idiopathic; disease cluster belonging to disease group infection (Genetic Association Database))
WT1 (wilms' tumor and congenital male genitourinary malformation; disease cluster belonging to disease group cancer (Genetic Association Database))
MPO (gastritis; helicobacter infections; peptic ulcer; stomach diseases; stomach neoplasms; disease cluster belonging to disease group cancer (Genetic Association Database))
JAK2 (myeloproliferative disorders; thrombosis; disease cluster belonging to disease group unknown (Genetic Association Database))
F2, F5, MTHFR, PROCR, SERPINE1 (hearing loss, sudden; thrombosis; disease cluster belonging to disease group unknown (Genetic Association Database))
CCL2, HLA-DRB1, NEBL (nonfamilial idiopathic dilated cardiomyopathy; disease cluster belonging to disease group cardiovascular (Genetic Association Database))
NPY, VDR (chronic renal failure; hypertrophy, left ventricular; kidney failure, chronic; left ventricular hypertrophy; disease cluster belonging to disease group renal (Genetic Association Database))
CAPN10 (diabetes, type 2; polycystic ovarian syndrome; disease cluster belonging to disease group metabolic (Genetic Association Database))
